Organism: Mus musculus
Source: Mouse Genome Informatics, Mammalian Phenotype annotations of single-gene genotypes

Genes whose perturbation gives this phenotype (4):
- Tcf21 (transcription factor 21): Tcf21<tm1Jrt>/Tcf21<tm1Jrt> PMID:10572052
- Crim1 (cysteine rich transmembrane BMP regulator 1): Crim1<Gt(KST264)Byg>/Crim1<Gt(KST264)Byg> PMID:19776720
- Vegfa (vascular endothelial growth factor A): Vegfa<tm1Pec>/Vegfa<tm1Pec> PMID:12039984
- Nphs2 (nephrosis 2, podocin): Nphs2<tm1Antc>/Nphs2<tm1Antc> PMID:14701729

Further genes annotated to more specific terms (1):
Plvap

Phenotype: abnormal peritubular capillary morphology
any structural anomaly of the tiny blood vessels that receive blood from the efferent arterioles of the glomerulus, and interact with superficial cortical nephrons allowing reabsorption and secretion between blood and the inner lumen of the nephron; peritubular capillaries are situated around the tubule and are at low pressure
Identifier: MP:0011321
Parent terms: is a abnormal kidney capillary morphology
Child terms with annotated genes: abnormal peritubular capillary endothelium morphology (2)
